microRNA: mmu-miR-335-3p
Species: Mus musculus
Database: DIANA-TarBase v9

Targets supported by HITS-CLIP (21):
- Knop1 (lysine rich nucleolar protein 1)
- Ttc39c (tetratricopeptide repeat domain 39C)
- Lmbr1l (limb region 1 like)
- Ttn (titin)
- Atxn1 (ataxin 1)
- Rdh10 (retinol dehydrogenase 10 (all-trans))
- Tshz1 (teashirt zinc finger family member 1)
- Epas1 (endothelial PAS domain protein 1)
- Slc6a8 (solute carrier family 6 (neurotransmitter transporter, creatine), member 8)
- Dcaf10 (DDB1 and CUL4 associated factor 10)
- Nfatc2ip (nuclear factor of activated T cells, cytoplasmic, calcineurin dependent 2 interacting protein)
- Sptb (spectrin beta, erythrocytic)
- Rars2 (arginyl-tRNA synthetase 2, mitochondrial)
- Slc25a16 (solute carrier family 25 (mitochondrial carrier, Graves disease autoantigen), member 16)
- Taf5 (TATA-box binding protein associated factor 5)
- Ncoa2 (nuclear receptor coactivator 2)
- Hrc (histidine rich calcium binding protein)
- Vps13b (vacuolar protein sorting 13B)
- Abcb7 (ATP-binding cassette, sub-family B member 7)
- Gfm2 (G elongation factor, mitochondrial 2)
- Il17re (interleukin 17 receptor E)

Targets supported by HITS-CLIP, sRNA-Seq (12):
Csnk1a1, Map4, Coxfa4, Osbp, Ddx3x, Naa15, Macf1, Ugcg, Herc2, Mdc1, Notch2, Sdcbp
